Transcription factor: ZHX3 (zinc fingers and homeoboxes 3)
Species: Homo sapiens
Database: ChEA3, ARCHS4 co-expression library
Content: the 300 genes whose expression follows the factor's most closely across public RNA-seq samples

Co-expressed genes (300):
MAP4, NFIX, MTSS2, ZBTB47, DAAM2, ARHGAP35, ZCCHC24, NDRG2, TOM1L2, ATP1A2, CDC42BPB, MPRIP, NFIC, STARD9, LRP1, KIF1C, ZNF513, FAM168A, HIPK2, THRA, SPTAN1, ARHGEF17, FGF1, SORT1, SASH1,
AQP4, DKK3, SAMD4A, SEPTIN8, ATP9A, MAP1A, MAPK4, TNS2, FASTKD5, RAB11FIP5, NDST1, TRIO, DTNA, SHISA4, CLSTN1, SH3PXD2A, SETD7, TLN2, DAB2IP, CTIF, CNTNAP1, LAMB2, ITGA7, PLEKHB1, SLC25A18,
SPARCL1, ATP1B2, GFAP, KANK2, NACC2, KCNJ10, KCNMA1, ARNT2, MXRA7, PKD1, NFE2L1, CERCAM, AHCYL1, MTCL2, PINK1, SORBS1, DDR2, PMP2, PDE4DIP, SPTBN1, PHLDB1, AGAP1, BCL2L2, MTURN, PADI6,
ATN1, PLPP3, TIMP2, GPRC5B, TRAM2, SGCD, EVC, BMP15, PCDHGC3, TUBB8B, MRAS, EVI5L, KIF1B, CLU, NCS1, ZBTB4, PRUNE2, FBN1, MAPK8IP1, ARHGAP21, KCNA2, ARHGEF25, ARHGEF12, PDGFRB, DYNC1H1,
SCARA3, ZC3H7B, AK5, SYNPO, CAVIN1, ABCA2, GABBR1, IRAG1, BACE1, EHD2, COL16A1, SLC25A23, SPEG, ATP2B4, TEAD1, RPS6KA2, NFASC, BAALC, LAMC1, NLRP13, PPP2R2C, SCRN1, LAMA2, SYT11, TEF,
CSRP1, DST, LPAR1, DCLK2, NLRP4, MEGF8, RUSC2, CLIP3, GPC1, PSD3, CLIP2, PIP5K1C, LIMA1, PLXNB3, PARVA, PSD2, ADD1, ZP2, FMN2, SNTA1, MRC2, GNAO1, TPPP, MLC1, COL6A1,
TMOD2, WDFY3, ADORA1, GPR37, APP, H3-3A, MICAL2, SCD5, EFEMP2, SLC1A3, HEG1, SNPH, HDLBP, KIAA1549L, MYO1C, FAIM2, DLG4, CTNND2, KIF13A, KCNJ9, LYNX1, PRRX1, PLEKHA6, COL6A2, OLFM2,
PACS2, SKI, MAPRE3, ATP2A2, HSPA12A, SHC3, CADM3, CD99L2, PPP1R3C, LRP1B, EPB41L1, NLRP9, GDI1, KIF5A, ABRACL, SLC12A4, BMPR2, FHL1, THY1, CORO2B, MICAL3, NRXN2, GNA11, TEX2, COBL,
GRAMD2B, DCTN1, FAM171A1, HECTD4, KLF9, ARHGEF4, IL17D, JCAD, CAMK2A, DENND2B, GDF1, VPS13D, GAS6, DNM1, B3GAT1, CYBRD1, PCDHGB5, NCDN, FRMD6, PTPRM, LTBP2, SLC22A17, GAS7, AKAP11, SYDE1,
CAMSAP2, YWHAG, FMNL2, ANK2, SDC3, MAPT, ACCSL, ACTL8, GPR158, MAST2, ASPNAT, RAPGEF5, LTBP3, DLC1, ZFYVE9, ADGRA2, SPTBN2, COL12A1, ADGRB2, FAM219A, PTPN11, DNAJB2, TNS1, IZUMO1R, NDRG4,
SINHCAF, PCDHGC5, ACAP3, PAQR6, TMTC1, MACF1, MXRA8, CHST3, CNOT12, RTN4, PTPN21, MRGPRF, SLC6A17, TNPO2, RPL18AP17, TPM2, ANGPTL2, ABR, WNK1, PHYHIP, KIF1A, PRKCA, NEO1, NRBP2, GPM6B,
CENPB, LGI4, EEF1A2, PAMR1, MOBP, RAB6B, ADAMTSL1, DVL1, ENHO, HERC2, CRYAB, SORBS3, RBFOX1, SLC1A2, NCKAP1, RAPGEF4, SEPTIN4, MT3, STXBP1, TUBB8P7, LRIG1, PDE8B, CD248, MBP, ZNF840P
